# PITX3 (paired like homeodomain 3)

Organism: Homo sapiens
Source: ChEA3 tissue library, prostate
Content: genes co-expressed with the factor in samples of this tissue

Co-expressed genes (300):
NKX2-4, PNMA2, TRNP1, KIRREL2, CTBP2P4, SLC6A6, SBK3, NKX2-1, CDRT15P14, RP11-187C18.4, BARHL2, CT83, LHX1, CACNG6, PDE4A, KCNQ3, UCHL1, IGFBPL1, EDIL3, PRDM13, GLS, SFTA3, NQO1, MELTF, EPDR1,
SHISA7, SLC25A21, ALDH3B1, SLC39A1, SGCE, DPY19L1, CTSA, CYP2S1, CTSL, EMID1, RP1-186E20.1, HORMAD2, TPGS2, PLPPR3, KLHDC2, XXBAC-B444P24.10, KCNK15, RASGEF1A, SMOX, TMEFF1, COCH, GKN1, LHFPL4, RP3-407E4.4, AC007325.2,
LPCAT1, AIFM3, ZNF280A, RP11-535M15.2, RAB31, AGPAT2, CHRNB1, PRTFDC1, SHC1, MFF, SEMA4B, LRRC61, B4GALNT1, PCDHA2, OSMR, GRAMD1B, SHISAL1, CD99L2, MLNR, CCNHP1, ANP32E, HOXC10, MGAT5B, PRKCG, ARPC1B,
PLEKHG4, TMX1, AKR1E2, DMRT3, MBIP, SNX6, NKX2-8, ARRB2, LY6K, CA11, WFDC10B, PCDHB6, RARRES2P11, NFE2, TXNRD1, LMO3, QNG1, GCLC, PLAAT1, CHMP1B, RPSAP71, MEIS3P1, FOXD1, ARL14EPL, CDKN2A,
NAPSA, HNRNPUL1, LRRC20, PEPD, TMEM215, PIP5KL1, USP44, CLRN3, PROS1, HEATR5A, C11orf86, G6PD, PXMP2, ATP10A, LPGAT1, KLRF1, YWHAEP7, HPCAL1, NUDT5, CYCSP6, PFN1, PTGES, FAM24B, MEGF9, MMP17,
CTBP2P6, AKR1B1, RHOF, ADD2, EFHD2, BTG4, PTCHD3P3, PIP5K1A, MAFG, PITPNM2, C19orf33, MTRR, SRXN1, RPL36AP15, TCF3, FOXE1, YY1, ZIC1, LMNB2, LRFN4, PYGL, TBC1D3P1, CABYR, SLC4A2, VWA7,
HMGB3, RPRD1A, CTD-2319I12.3, TRIM16L, FRMD5, PVR, AXL, CTDNEP1, KRAS, SCFD1, RAB34, ICAM1, RTN4R, FMNL1, MFSD12, PDE4DIPP1, VAT1, TAL2, MPPE1, CALB2, CTSLP1, HDGF, FOXA3, RP11-5P18.10, AC255093.1,
UBQLN4, PALM2AKAP2, SHKBP1, RHEB, CFL2, CDC25B, MYO3A, ASPNAT, NNMT, DPP9, CH507-216K13.1, TNNI3, HOXB9, TOR4A, NCEH1, S1PR4, PCDHA6, CH507-236L23.2, CH507-338C24.2, LLGL1, SH3KBP1, HMGA1P3, PSMA6, CRIM1, RP11-100G15.7,
PSORS1C2, KRT3, RNF212, COMMD3, BRDT, ADSS1, SYT12, RP11-54D18.2, DLX4, RFLNB, ANKRD33B, TNFSF9, VAPA, FDPS, NXN, MGAT2, SNRPCP1, ADORA1, TGM2, CERCAM, ANKRD29, FAM50B, FLII, IQGAP3, POPDC3,
DCAF15, NIFKP8, ERI1, MYBL1, ACTN4, SNTB1, DNAAF2, MED15, WSCD1, MTCL1, NCSTN, MEIS3P2, CRKL, KIFC3, FAM167A, CNTNAP1, WDR18, ENTREP3, PKM, RBBP8, NRM, TMUB1, SFTPB, SMARCA5, ASIC1,
GNA12, ABHD15, CSF1, ARHGAP45, AIFM2, NKX2-5, EIF5A, IL27RA, FHOD1, CD79A, RRP1B, HSPA2, MTND4P12, NAB2, MSH2, BMI1, HTATIP2, NAGS, CPNE2, MVD, RPS10P27, SMARCD1, HMGA1P5, CARM1, LCE1A,
DMKN, FBXO17, RAVER1, MYEOV, MGAT4B, OSGIN1, ILF2, CTC-360G5.8, METTL4, BCAT1, MCUB, AC009237.17, AC009238.7, RP11-547M24.1, CAB39P1, SLC22A31, YBX2, GOLGA8T, CHST15, FGFR4, CCDC71L, RP11-686D22.3, TUBB6, GNL1, PHF19
